# TO175T

Organism: Homo sapiens
Source: Harmonizome dataset CCLE Cell Line Gene CNV Profiles
Set type: cell line
Association: gene-cell line associations by copy number variation of gene across cell lines
Measurement: copy number variation by microarray

disease: lymphoma; Hodgkins disease (lymph node primary) (Cell Line Ontology, CLO_0009380)

High copy number (3):
DUT AIG1 FAM157A

Low copy number (26):
SLC22A24, VSTM2B, VPS13B, AGMO, GRM8, UNC5D, MRPS21, LY6D, LYNX1, SLC22A23, DMAC1, DCLK2, CEP72, ARL17B, NLGN4X, PCSK6, CELA3A, BRD9, RAI14, RNF223, AGRN, OTOAP1, C1orf159, ANKRD36B, XG,
DISP1
